Gene list: JEKO1 HAEMATOPOIETIC AND LYMPHOID TISSUE TenPx39
Species: Homo sapiens
Database: Enrichr library CCLE Proteomics 2020
Set type: proteins with high abundance in a cell line or tissue by mass spectrometry
Resource: https://portals.broadinstitute.org/ccle

Genes (1035):
DTL RBM12 SWAP70 NFX1 YBX1 IQSEC2 PRRT3 SMN1 PPIL1 ZGPAT HELZ ESS2 POU2F1 BUB1 UBE2NL TEF SNX25 ATXN2L HNRNPK USP5 CFDP1 CORO6 LIN37 APIP NFATC3
UBE2V1 PCGF1 SHMT2 MEF2A ZNF410 S100PBP RFX7 RBM33 SRSF5 IRF2BP1 GPATCH2L TADA3 RNLS CGGBP1 KNOP1 GEMIN8 F9 UBL5 TMA16 PSMD9 RCHY1 GTF2E2 RELA IRGQ HDAC9
YTHDF1 EIF4H RPUSD2 STAU1 DHFR BAG1 MRI1 ZNF516 CHAMP1 C19orf53 LSP1 DNAJA2 PHACTR4 KIF5A HCLS1 ZNF507 CD79B TAF9 ZNF608 EDC3 PAPPA2 GABARAPL2 CCDC12 MED26 HLA-DMA
STK32C POLR2J TAF7 PPP6R2 DOK3 METAP2 YLPM1 DCTD LIMD1 FOXM1 SRR RCSD1 SNX22 CHD6 SIPA1 ZNF12 GTF2F2 MED28 TTC9C DHFR2 UBFD1 CDC25B GLCCI1 MEF2D ACBD7
KHDC4 FAM53C BANK1 PYM1 WIPF1 MBD3 CENPC INO80C SF3B2 FEM1B ZNF653 PABPC1L RPRD2 AKAP11 NFATC2IP LSM7 ELF2 GPBP1 RPL29 SGF29 ANKRD10 GGA3 HNRNPUL1 CDCA5 TFEB
SRSF7 CAPRIN1 ANKRD11 NHEJ1 INCENP ZFC3H1 SERBP1 PLEKHG1 VSIG10L ZNF319 RAD23B METTL3 TOP3A GLRX3 SENP1 CIAO2B RTF2 FAM76B ILKAP STRBP FCGR2B DUT PPIL3 GEMIN6 CDCA8
SUMO2 SART1 CCDC127 NXT2 BCAS2 BOP FAM161A SLBP SPC25 ZNHIT1 DDI2 ARL14EP RAVER1 GMNN TRIR LIMD2 HNRNPA1 KDM3B CHAF1A PRCC RPS27A HMGN1 HDGFL3 ALMS1 SOX11
SRP9 SERF1A UBR2 FIGNL1 GPSM3 DNTTIP1 IKZF3 DNPH1 ASXL1 ACTL6A PSMC3IP PRRC2B ANKS3 LIMS1 BUB1B SLU7 NRF1 UBA52 LSM6 SRSF8 SIKE1 PROSER1 GTF2F1 REEP2 TAF8
H1-5 PIK3AP1 PCLAF CHD8 LDB3 ANAPC10 ZNF217 INIP PPP1R11 SUPT4H1 BCAS4 PPID LRIF1 KLF12 UNC119B TRNAU1AP TMPO RBM3 RNF40 GNB1L UBOX5 CNN2 SLX4 SSNA1 TRIM22
RP9 KIZ SCAF8 SRSF10 PLEKHO1 CAPZA1 PSMD4 NEDD8-MDP1 PEBP1 DCTN2 DDX31 RRP15 SEPTIN6 COL9A3 C9orf78 CDCA3 SERF2 CAMSAP1 MGMT MAP7D1 SH3BGRL DNAJC9 LIX1L SELENOH GPRC5B
EXOSC1 CCDC137 TCF3 ZMAT2 POU2AF1 GINS3 NUDT1 TAF9B MRPL54 ZNF106 PDCD4 STIP1 UPF3B NR2C1 NAA80 SP2 KCNQ5 PHRF1 UIMC1 MKI67 NSUN6 RUNX1T1 AIP MARF1 SREBF2
FAM76A ABI3 CFAP97 CBLL1 CARHSP1 ZFYVE19 SNAPIN MIIP CDKN2AIP RBM22 CPAP TTC1 CCS LSM4 ST13 YAF2 AIMP1 POLD2 TPT1 UBE2E2 PHF23 BOD1L1 C15orf40 SCAPER NDN
ARFGAP2 SLF2 MIS18BP1 SECISBP2 ALDOA PRKRIP1 ZNF22 DLGAP4 PIN1 TBCA WBP11 ZNHIT3 DTWD2 HLA-DQA1 BCOR HOXC4 NUDC MT1L TAB3 EIF3I NTMT1 MPEG1 FAU C1orf159 TCERG1
CENPU MAGEC2 GRAP HDAC5 FCRLA NAA50 HNRNPM FAM32A FIP1L1 PIH1D1 BCL11A COMMD3 WIZ KMT2E BACH2 SRSF2 SURF2 SGO2 CDV3 HLA-DRB4 ARPP19 SCAND1 DSN1 APRT PPP1R35
APOC2 VEZF1 SNRPG MAPK6 PAX1 ZC3H11A GPALPP1 GLRX TSLIG2 ZNF384 CCDC9 SKIC8 NUDT15 BIRC5 REPIN1 DNAJC17 LSM5 SUGP1 SNRNP70 PPIA POLE4 CHORDC1 RNASEH2A CREBZF CRTC3
RNF7 NKAP SNRPB WIPI2 ZC3H8 PPP1R1A PRAG1 CBX3 ASGR2 KIAA1143 RPS12 H2BC1 NABP2 RPS21 CCDC85C CCDC174 RPS29 CNBP NUDT10 CREBBP SHANK3 LIN54 STMN2 CSRP2 SCAF11
RMI2 RPS28 ERF TERF2IP ENO3 MLLT10 PCNP HDAC7 LENG1 SRSF3 SEPTIN7 KNSTRN UTP14C PRPF4 NOSIP RNF10 FCHO1 NDE1 VPS72 LARP4B CD72 UBAP2 EIF4EBP2 SNX15 YTHDF2
TRAFD1 MRGBP BRD7 TUT1 BCL7A MDP1 AAMDC EIF1AD BLM BNIP1 POLR2M GEMIN7 ZNF184 PCM1 ENOX1 ARHGEF7 ATF5 THOC3 PPP1R2 SEC31A KHDRBS2 LRCH4 UBE2E1 SNUPN MED11
OTUD5 UBR7 RBM6 EDF1 KHDRBS1 RNF114 DNAJC7 GINS2 RNF138 RASGRP2 FRG1 ASPSCR1 MYBL2 SF3A2 PRICKLE3 HNRNPD TSSC4 DENR MYB NCOA3 LYRM7 SASS6 WAC SAMD1 NUSAP1
PDLIM1 SCNM1 SLC4A1AP SETDB2 SKA2 CASP1 RAE1 RCC2 IQCN LRRN4 HMG20B MAT2B POLR3K SPOCK2 IGDCC4 TFAM CDC25C OGFOD2 EP300 ZNF580 ESD CHAC1 GREM1 GTF3A PFDN5
HLA-DRA ZNF3 FCHSD2 GM2A IK SKA3 RPL23A MIS18A APBB1IP MIDEAS MZT2A PCBD2 PTBP2 PTTG1 UBE2V2 RGS10 LSM14B AQP1 NFYC UBXN2B ARID1A UBAP2L ACP1 NPAT SRM
SLTM SCAF4 KAT6B CCDC124 HMGB2 POM121C SUGT1 FBRS CENPS GSE1 BTF3 TDRD1 ZC3H7A GKAP1 LIPE CCP110 KLC1 TPX2 ZNF511 NCAPH ZNF646 RNF41 TMA7 SAYSD1 CWF19L2
CDT1 CHMP1A PABPN1 USP16 ARPC5L IGKC SUB1 RNF187 SRSF6 GIGYF2 CRKL TIPIN TAF4 DHPS EIF1 PSPC1 RBBP4 UBE2D4 SRA1 GAPDHS RNASEH2B KMT2C CHTOP SPICE1 CXXC5
TAF10 SPEN RPIA PPP2R3C SAFB2 PIDD1 DYNLRB1 ZNF593 HMMR CEP128 CUEDC2 HIPK1 MEAF6 CLCA4 SS18 GLO1 TCHP LCORL IGHD MTAP SETD2 MRPL40 ZNF367 CKM ZNF787
LTO1 SNW1 CCDC167 CEP290 NTPCR CHMP4A RNASEH2C TOMM34 ADK TIA1 SYDE1 ZNF318 CEP57 PWWP2A DNMT1 TOR1AIP2 MAZ PRDX2 FKBP3 ZNF250 ZKSCAN8 KLF16 METTL14 HDIP1 IQSEC1
GPANK1 SRGAP2 ATIC RRP36 NEB HNRNPA0 ZWINT RBBP6 CDKN1C ATXN7L1 WASF2 SBNO1 YJU2 CIRBP ARPP21 CASKIN2 PTRHD1 ZC4H2 PHF21A ZNF738 TP53INP2 SRP19 DDX5 PPP1R8 UBE2C
RNASEH1 CHFR OLFM1 PHF5A REXO1 ARHGAP15 KIAA1958 CXXC1 CACYBP PAX5 HLA-DMB SNRPD2 GATAD2B UBXN1 EXOSC4 NR3C2 RABEP2 GIGYF1 UBE2T BORA PARK7 GRIPAP1 CD79A GAB1 TRAPPC2L
ERCC6L NUBP2 ZC3H15 KDM3A LRRC47 SNAP29 TNRC6A RPS14 DNAJA1 HEPHL1 BICRAL GABPB1 BLOC1S5 SGTA TXNDC9 CEP295 ARL6IP4 RNF169 BCL2L2 AVEN WBP4 MRTFA ING4 ZHX2 PAAF1
DNAJC8 C2CD3 WNK1 MYPOP MTUS2 DNAJC2 THAP1 ADAT3 ADO KLC4 SAFB AMMECR1L RTF1 MZB1 ABI1 MEX3C ZBTB17 POLD3 POLR3D PICALM RBIS CENPQ RTCB ARGLU1 RABEPK
IKZF4 SMAD1 PPP1R12B DBNL TNRC6B ZNF143 INPP5D PLAGL2 ARHGAP17 MS4A1 BRCA2 UBE2N MAP2 STMN1 UROS CZIB RBM4B CPSF7 HYPK NFATC4 UBE2G1 SP3 ROR1 RPAP3 BSN
CENATAC DFFA TIAL1 ZFAND6 NFKBIE TLE3 ZRANB2 BRD3 RANBP1 AHDC1 WDR77 SNX29P2 SIT1 INPPL1 CFAP298 ZSCAN21 MLLT11 ZNHIT2 KNL1 WASH2P CCSAP CKS1B ATF1 DYNC1I2 TSR2
ASXL2 AMDHD2 TOB2 GAPDH ZNF296 ID3 IRF4 PSME3IP1 STEAP2 DNAAF10 YY1 C2orf68 PCBP4 ALKBH4 FUS RBMX CORO1A HNRNPH1 RASSF6 ZNF280D YBX3 CKAP2 NEK2 SMNDC1 TELO2
PMF1-BGLAP ENKD1 CKS2 CCDC28B RAB11FIP4 SF3B6 EXOSC6 IRF8 TBCC PCBP1 NFYA RWDD4 NAV1 UBE2D2 TLE4 WAS ACYP2 DOCK2 SMAD4 ARL3 ADAMTS3 CASP5 MVB12B RBM15 CFL1
NUFIP1 CARD16 UBE2I OBI1 ELF4 SSBP2 POLM NRBF2 TYW2 CIAPIN1 SMAP1 RNF113A SIRT6 JCHAIN PELI3 FAM107B SAP30 SWSAP1 BDP1 C12orf43 GABARAPL1 DCTN5 CHMP4B SNX12 SENP7
FOXO1 RBM26 POLDIP3 NUDCD2 TROAP GPATCH2 BRF1 LMCD1 LMO4 FSD1L SRRM1 NKAPD1 PCF11 JMJD1C CCDC50 KAT5 HMGCS1 ALYREF NELFE CCNA2 ZFAND3 TUBGCP6 FKBPL MTNAP1 SAP18
DCTN6 EFHB MTIF3 UAP1L1 JMJD7 PPP1R14B TRPC4 NOAZFP GALK1 BICRA SNAPC2 RELB PAX2 GPATCH4 MBD2 MRPL55 ZNF629 RNF25 PQBP1 HCFC1 RBM20 GMEB2 GRB2 CEP83 STEEP1
NOL8 SF1 DNAH9 ZFP91 ZMIZ1 RCCD1 JPT2 PHAX HIKESHI SIK3 BLNK PFDN1 NSRP1 HMGB1 RB1 SSBP3 HMGN2 C9orf40 MKRN3 TACC3 TRIM72 RBMXL3 PRRC2A REL RNPS1
CDK13 STRN LUC7L RNF126 NSFL1C HIRIP3 MBD1 PIN4 CENPI TCF12 LYSMD1 POU2F2 SPATA2 ZNF524 DPF2 GPKOW CCDC88B N4BP2 GPS2 SP4 POLR1D ING5 UBQLN4 IL16 PRDM2
CWC15 BUB3 COMMD6 EIF3G PAPSS1 CEP112 IGHM RBM23 SDE2 PCNA UBE2A TCL1A SRCAP CBFA2T3 RBM27 PUS3 CWC27 CINP RSRC2 SPINDOC PPP2R2D HNRNPAB EVL PABIR1 TRPT1
ZNF207 NUBP1 UBXN6 NSMCE2 DCTN4 MND1 PDAP1 KREMEN2 ZC3H4 SPC24 NFATC1 ARID2 ACD KHSRP NSL1 PRRC2C ARID5B CARMIL2 SNCB FAM193B MITF LAP3 EEF1B2 IRF2 ANKRD16
ZNF414 TCL1B EPC2 KIF18A PIMREG BKGD TCF4 CDC5L CEBPG PLD4 C1orf122 STAMBP ABITRAM PSRC1 CDKN2C VPS4A GABPB2 SRSF1 SLAIN1 PNKP MAPKAP1 RFXAP TMEM131L IL4R PINX1
ZNF598 AKIRIN2 HAUS1 FAM117A GTSF1 FABP5 PABPC1 LARP1B SNRNP40 THUMPD2
